# INSM1 (INSM transcriptional repressor 1)

Organism: Homo sapiens
Source: ChEA3 tissue library, heart
Content: genes co-expressed with the factor in samples of this tissue

Co-expressed genes (300):
PGLYRP4, FOLR1, GPR50, AP000563.2, PRSS3P2, RP11-8P13.1, ZBTB39, NKX3-1, NPAS4, PRSS1, ACTL8, ISL1, OTX1, BPIFA1, TBL1Y, PRIM1, AGKP1, GPR179, RP11-501C14.7, SKA1, ENO1P2, LYPD6, JTBP1, GPR19, ENPP7P5,
ITLN2, SLC2A3, FAM89A, BNIP3P27, KRT18, AMER3, RP11-487I5.4, BMPER, RDH12, LAMA1, CSNK2A2, CIT, TET3, INHBE, RSL24D1P8, TRIM71, RP11-247I13.6, STOX1, CTC-421K24.1, NOL4, WFDC2, CBLN2, RRM2, RPS3AP34, EDARADD,
RPS3AP43, H2AC16, H2AZ1, RP11-161H23.10, LRRN1, SLC6A2, RP11-129B9.1, LRIG3, RFWD3, FSHR, KLF3P1, FZD5, DRC2, ZFHX2, NUCLEOLINP1, HASPIN, CDC6, RAD51AP1, LSM12P1, NRP2, GRHL2, NEMP1, LOC102724560, SLC10A4, TXNP5,
POLE, AC009014.3, PRDM1, RP11-90D4.4, RP11-95J11.1, CAPN13, GINS1, TAC3, SLC16A9, RP11-201O14.2, GLI2, CACNG4, MTND2P40, ATP6V0A2, PLPPR5, PSTPIP2, MCM10, RP11-8H2.1, RPS6P25, RP11-615I2.3, AJUBA, EPHB2, PABPC1P1, AC008264.4, RSL24D1P3,
ZNF93, SENP1, BTF3L4, SYT10, RP11-357G3.2, KB-1907C4.2, DPY19L2P5, BRAP, RFC5, DTL, COL2A1, RP11-175P13.3, DCLRE1B, BNIP3P38, RP11-567G24.1, RPS2P41, SLC7A1, RUBCNL, RP11-357G3.1, NETO1, CDC25A, PROM1, RP11-533K9.3, SALL1, RP11-330L19.2,
DUSP6, PHGDH, CEP72, C1orf226, SRSF3, ZNF732, RP11-551G24.2, HIC2, VN1R81P, PSMC3IP, RP11-107F6.4, ATP5MFP6, ARHGAP19-SLIT1, SINHCAF, LEF1, UGT3A2, ALX1, PHB1P19, ZNF92, CGA, RP11-627K11.3, PGLYRP3, CHEK1, TOX3, RP11-235E17.5,
NOS1AP, DADB-127H9.10, YPEL5P2, CASP2, NCAPH, ESPL1, ZNF695, FGD6, RP11-62J1.3, SGPL1, NR6A1, LRRC4, AUNIP, CTCF, ZNF124, ST8SIA3, CCKBR, KIF4A, MINAR1, CDC45, URB2, PCNPP1, NBR2, LYPD6B, AFF2,
SHMT2, PROKR1, RFC3, FANCD2, TIMELESS, RPL36AP15, ARSDP1, HELLS, RP5-864K19.6, CSRP2, DDIAS, TMEM88, PSPC1, BRPF3, NKAIN1, RP11-201O14.1, CTA-331F8.1, EXO1, RP11-366I13.3, LRRTM1, RPS12P27, RPL7AP65, RP11-139K1.2, XKR5, PAQR8,
UGT3A1, SPTSSB, BNIP3P39, H2AZP4, MASTL, ZNF730, RP5-967N21.7, EZH2, NUP50, TBX4, GGT3P, TSEN15P2, KIF24, FANCA, RAN, RP11-56H16.1, ORC1, DGKK, TPM3P9, CGN, ZNF571, CCDC77, CTC-359D24.3, RP11-155G14.5, ADAMTS18,
NUP214, CHST11, SP1, CBX5, CHRNB4, HJURP, ZSWIM6, ZNF415P1, ODC1, AC007394.3, ALG8, P3H2, EPX, FAM234B, RPL6, RP11-792A8.3, RP11-325L12.5, CT45A10, ACP4, SGCZ, H2BC12, SLC17A8, CPAP, ARL4C, H3C11,
DLEU7, NEO1, SETP10, ZNF85, RP11-490K7.4, LIX1, HACD3, SLC7A3, ACVR2B, SRSF2, STIL, JAG1, CXCR4, CYB5D1, CHAF1B, SLBP, SLC35B4, ZNF608, NUP155, GINS2, CTTNBP2, RP13-1056D16.2, RAB25, ANKRD61, TBCAP2,
CSE1L, FBXO5, RP11-746P2.6, RPS3AP39, DCDC2B, NELL2, HOXC13, ABCB11, BRIP1, AC021876.4, H3C12, CDCA3, PLPPR4, MCM8, ZNF280B, ZKSCAN2, SRSF7, NOP56P3, RNFT2, RP11-537I16.2, RIBC2, RPL21P1, DEPDC1B, FIRRM, GREB1L
